# substance P catabolic process

Organism: Sus scrofa
Source: Gene Ontology annotations
Aspect: biological process
Evidence codes: IEA electronic annotation; ISS sequence or structural similarity

The chemical reactions and pathways resulting in the breakdown of the neuropeptide substance P.

Genes annotated directly (3):
- ACE (angiotensin I converting enzyme): involved in, ISS; IEA
- ECE1 (endothelin converting enzyme 1): involved in, IEA
- MME (membrane metalloendopeptidase): involved in, ISS

Identifier: GO:0010814
Parent terms: is a neuropeptide catabolic process
